Organism: Gallus gallus
Source: Gene Ontology annotations
Aspect: molecular function
Evidence codes: IBA biological aspect of ancestor; IEA electronic annotation; ISS sequence or structural similarity

Genes annotated directly (2):
- GK2: enables, IEA
- GK5: enables, IEA; ISS; IBA

GO term: glycerol kinase activity
Catalysis of the reaction: ATP + glycerol = sn-glycerol 3-phosphate + ADP + 2 H+.
Identifier: GO:0004370
Parent terms: is a kinase activity; is a phosphotransferase activity, alcohol group as acceptor
